Organism: Homo sapiens
Source: Enrichr library GO Biological Process 2026
Set type: genes annotated to a Gene Ontology biological process
Resource: http://www.geneontology.org/

Genes (25):
- NSUN5 (NOP2/Sun RNA methyltransferase 5)
- SNU13 (small nuclear ribonucleoprotein 13)
- METTL15 (methyltransferase 15, mitochondrial 12S rRNA N4-cytidine)
- FBLL1 (fibrillarin like rRNA 2'-O-methyltransferase 1)
- METTL5 (methyltransferase 5, N6-adenosine)
- MRM2 (mitochondrial rRNA methyltransferase 2)
- NSUN6 (NOP2/Sun RNA methyltransferase 6)
- FBL (fibrillarin rRNA 2'-O-methyltransferase)
- SPOUT1 (SPOUT domain containing methyltransferase 1)
- EMG1 (EMG1 N1-specific pseudouridine methyltransferase)
- DIMT1 (DIM1 rRNA methyltransferase and ribosome maturation factor)
- MRM3 (mitochondrial rRNA methyltransferase 3)
- FTSJ3 (FtsJ RNA 2'-O-methyltransferase 3)
- TFB1M (transcription factor B1, mitochondrial)
- MRM1 (mitochondrial rRNA methyltransferase 1)
- ZCCHC4 (zinc finger CCHC-type containing 4)
- TRMT112 (tRNA methyltransferase activator subunit 11-2)
- NOP56 (NOP56 ribonucleoprotein)
- NSUN3 (NOP2/Sun RNA methyltransferase 3)
- NOP2 (NOP2 nucleolar protein)
- FDXACB1 (ferredoxin-fold anticodon binding domain containing 1)
- TFB2M (transcription factor B2, mitochondrial)
- METTL16 (methyltransferase 16, RNA N6-adenosine)
- NSUN4 (NOP2/Sun RNA methyltransferase 4)
- NOP58 (NOP58 ribonucleoprotein)

Gene set: RRNA Methylation (GO:0031167)
